Organism: Mus musculus
Source: Gene Ontology annotations
Aspect: biological process
Evidence codes: IEA electronic annotation; ISO sequence orthology; ISS sequence or structural similarity

Genes annotated directly (2):
- Alkbh1 (alkB homolog 1, histone H2A dioxygenase): involved in, IEA; ISO
- Mettl18 (methyltransferase like 18): involved in, ISS; IEA; ISO

Further genes annotated to more specific terms (12):
- Aars1 (alanyl-tRNA synthetase 1)
- Cpeb2 (cytoplasmic polyadenylation element binding protein 2)
- Cpeb3 (cytoplasmic polyadenylation element binding protein 3)
- Eif4a3 (eukaryotic translation initiation factor 4A3)
- Eif4a3l1 (eukaryotic translation initiation factor 4A3 like 1)
- Eif4a3l2 (eukaryotic translation initiation factor 4A3 like 2)
- Rack1 (receptor for activated C kinase 1)
- Secisbp2 (SECIS binding protein 2)
- Shfl (shiftless antiviral inhibitor of ribosomal frameshifting)
- Smyd5 (SET and MYND domain containing 5)
- Srp9 (signal recognition particle 9)
- Usp16 (ubiquitin specific peptidase 16)

GO term: regulation of translational elongation
Any process that modulates the frequency, rate, extent or accuracy of translational elongation.
Identifier: GO:0006448
Parent terms: is a regulation of translation
Regulates: regulates translational elongation
Child terms with annotated genes: negative regulation of translational elongation (8); positive regulation of translational elongation (3); regulation of cytoplasmic translational elongation (4); regulation of selenocysteine incorporation (4); regulation of translational frameshifting (2)
